Organism: Homo sapiens
Source: CellMarker 2.0
Tissue: Brown adipose tissue
Condition: normal

Marker genes (2):
- UCP1 (uncoupling protein 1): experiment (PMID 28469599)
- PGC-1-alpha: experiment (PMID 28469599)

Cell type: Mesenchymal stem cell, Brown adipose tissue
Cell Ontology: CL:0000134
Papers: The Role of Thyrotropin Receptor Activation in Adipogenesis and Modulation of Fat Phenotype. Frontiers in endocrinology 2017 (PMID 28469599)
